# mitotic cleavage furrow formation (GO:1903673)

Organism: Mus musculus
Source: miEAA, GO Annotations indirect mature

microRNAs (4):
mmu-miR-31-5p, mmu-miR-133a-3p, mmu-miR-155-5p, mmu-miR-124-3p
